Hypochromic Microcytic Anemia with Iron Overload 2
Rattus norvegicus, Rat Genome Database disease ontology annotations

Identifier: DOID:9008190
Synonyms: AHMIO2; ANEMIA, HYPOCHROMIC MICROCYTIC, WITH IRON OVERLOAD 2; SEVERE CONGENITAL HYPOCHROMIC ANEMIA WITH RINGED SIDEROBLASTS; STEAP3-related condition
Parent terms: is a Hypochromic Microcytic Anemia with Iron Overload
Evidence codes: ISO sequence orthology

Genes annotated directly (1):
- Steap3 (STEAP3 metalloreductase): ISO from OMIM; ISO from ClinVar PMID:28492532
